Vascular endothelial cells, Placenta
Homo sapiens, ScType database

Tissue: Placenta

Expressed markers (15):
AC007743.1, ARHGEF15, CD34, DIPK2B, FBXW10B, HS3ST3A1, LINC01049, LRRC36, NTS, ROBO4, RP11-1028N23.4, RP11-297H3.3, RP11-327L3.3, RP11-328D5.1, SOX7
